Organism: Homo sapiens
Source: Harmonizome dataset GeneRIF Biological Term Annotations
Set type: biological term
Association: gene-biological term associations from literature-supported statements describing functions of genes
Measurement: association by literature curation

Genes (140):
- ABI1 (abl interactor 1)
- ABL1 (ABL proto-oncogene 1, non-receptor tyrosine kinase)
- ABL2 (ABL proto-oncogene 2, non-receptor tyrosine kinase)
- ACAP1 (ArfGAP with coiled-coil, ankyrin repeat and PH domains 1)
- ACTN1 (actinin alpha 1)
- ADAM15 (ADAM metallopeptidase domain 15)
- ADAM17 (ADAM metallopeptidase domain 17)
- ADRB2 (adrenoceptor beta 2)
- ARAP2 (ArfGAP with RhoGAP domain, ankyrin repeat and PH domain 2)
- ARF6 (ARF GTPase 6)
- ARHGEF1 (Rho guanine nucleotide exchange factor 1)
- ARHGEF7 (Rho guanine nucleotide exchange factor 7)
- ASAP1 (ArfGAP with SH3 domain, ankyrin repeat and PH domain 1)
- ATP1A1 (ATPase Na+/K+ transporting subunit alpha 1)
- ATP1B1 (ATPase Na+/K+ transporting subunit beta 1)
- CAPN2 (calpain 2)
- CASS4 (Cas scaffold protein family member 4)
- CD151 (CD151 molecule (Raph blood group))
- CD9 (CD9 molecule)
- CDH1 (cadherin 1)
- CDH2 (cadherin 2)
- CDH5 (cadherin 5)
- CEACAM1 (CEA cell adhesion molecule 1)
- CIB1 (calcium and integrin binding 1)
- CRKL (CRK like proto-oncogene, adaptor protein)
- CTNND1 (catenin delta 1)
- CTTN (cortactin)
- CXCL14 (C-X-C motif chemokine ligand 14)
- DIAPH3 (diaphanous related formin 3)
- DIXDC1 (DIX domain containing 1)
- DLC1 (DLC1 Rho GTPase activating protein)
- DNM2 (dynamin 2)
- EPHA2 (EPH receptor A2)
- FBLIM1 (filamin binding LIM protein 1)
- FERMT1 (FERM domain containing kindlin 1)
- FERMT3 (FERM domain containing kindlin 3)
- FN1 (fibronectin 1)
- GIT1 (GIT ArfGAP 1)
- GSK3B (glycogen synthase kinase 3 beta)
- HSPG2 (heparan sulfate proteoglycan 2)
- IGF1 (insulin like growth factor 1)
- IL1A (interleukin 1 alpha)
- IL1B (interleukin 1 beta)
- IQGAP1 (IQ motif containing GTPase activating protein 1)
- ITGA2 (integrin subunit alpha 2)
- ITGA2B (integrin subunit alpha 2b)
- ITGA4 (integrin subunit alpha 4)
- ITGA9 (integrin subunit alpha 9)
- ITGAL (integrin subunit alpha L)
- ITGB1 (integrin subunit beta 1)
- ITGB2 (integrin subunit beta 2)
- ITGB3 (integrin subunit beta 3)
- ITGB5 (integrin subunit beta 5)
- KDR (kinase insert domain receptor)
- KEAP1 (kelch like ECH associated protein 1)
- KIF1C (kinesin family member 1C)
- LASP1 (LIM and SH3 protein 1)
- LIMD1 (LIM domain containing 1)
- LIMS1 (LIM zinc finger domain containing 1)
- LPP (LIM domain containing preferred translocation partner in lipoma)
- MAPK1 (mitogen-activated protein kinase 1)
- MAPK3 (mitogen-activated protein kinase 3)
- MAPK8 (mitogen-activated protein kinase 8)
- MDM2 (MDM2 proto-oncogene)
- MISP (mitotic spindle positioning)
- MMP1 (matrix metallopeptidase 1)
- MMP14 (matrix metallopeptidase 14)
- MMP16 (matrix metallopeptidase 16)
- MMP3 (matrix metallopeptidase 3)
- MTOR (mechanistic target of rapamycin kinase)
- MYO9A (myosin IXA)
- MYOC (myocilin)
- NCAM1 (neural cell adhesion molecule 1)
- NDEL1 (nudE neurodevelopment protein 1 like 1)
- NEBL (nebulette)
- NFKB1 (nuclear factor kappa B subunit 1)
- NOX4 (NADPH oxidase 4)
- PABPC1 (poly(A) binding protein cytoplasmic 1)
- PAK1 (p21 (RAC1) activated kinase 1)
- PAK2 (p21 (RAC1) activated kinase 2)
- PARVA (parvin alpha)
- PARVB (parvin beta)
- PDGFA (platelet derived growth factor subunit A)
- PIP5K1C (phosphatidylinositol-4-phosphate 5-kinase type 1 gamma)
- PLAU (plasminogen activator, urokinase)
- PLAUR (plasminogen activator, urokinase receptor)
- PLEC (plectin)
- PPFIA1 (PPFI scaffold protein A1)
- PPP1CA (protein phosphatase 1 catalytic subunit alpha)
- PRUNE1 (prune exopolyphosphatase 1)
- PTGS2 (prostaglandin-endoperoxide synthase 2)
- PTK2 (protein tyrosine kinase 2)
- PTPN11 (protein tyrosine phosphatase non-receptor type 11)
- PTPRA (protein tyrosine phosphatase receptor type A)
- PTPRD (protein tyrosine phosphatase receptor type D)
- PTPRF (protein tyrosine phosphatase receptor type F)
- PTPRS (protein tyrosine phosphatase receptor type S)
- PXN (paxillin)
- RAC1 (Rac family small GTPase 1)
- RACK1 (receptor for activated C kinase 1)
- RAPGEF3 (Rap guanine nucleotide exchange factor 3)
- RAVER1 (ribonucleoprotein, PTB binding 1)
- RHOA (ras homolog family member A)
- RHOJ (ras homolog family member J)
- RHOU (ras homolog family member U)
- RND3 (Rho family GTPase 3)
- RRAS (RAS related)
- RTKN (rhotekin)
- SLC12A2 (solute carrier family 12 member 2)
- SLC16A4 (solute carrier family 16 member 4)
- SLC9A1 (solute carrier family 9 member A1)
- SNRPE (small nuclear ribonucleoprotein polypeptide E)
- SNX27 (sorting nexin 27)
- SORBS3 (sorbin and SH3 domain containing 3)
- SPTLC1 (serine palmitoyltransferase long chain base subunit 1)
- SRC (SRC proto-oncogene, non-receptor tyrosine kinase)
- STARD13 (StAR related lipid transfer domain containing 13)
- STAT3 (signal transducer and activator of transcription 3)
- SYNE1 (spectrin repeat containing nuclear envelope protein 1)
- TES (testin LIM domain protein)
- TGFB1 (transforming growth factor beta 1)
- TGFB1I1 (transforming growth factor beta 1 induced transcript 1)
- TGFBR1 (transforming growth factor beta receptor 1)
- TGFBR2 (transforming growth factor beta receptor 2)
- TJP1 (tight junction protein 1)
- TLN1 (talin 1)
- TM4SF5 (transmembrane 4 L six family member 5)
- TNS1 (tensin 1)
- TNS3 (tensin 3)
- TP63 (tumor protein p63)
- TSPAN8 (tetraspanin 8)
- VAMP7 (vesicle associated membrane protein 7)
- VASP (vasodilator stimulated phosphoprotein)
- VCAM1 (vascular cell adhesion molecule 1)
- VCL (vinculin)
- VEGFA (vascular endothelial growth factor A)
- VIM (vimentin)
- VTN (vitronectin)
- WTIP (WT1 interacting protein)
- ZYX (zyxin)

Gene list: adhesions
